GO term: cellular response to interleukin-12
Species: Rattus norvegicus
Database: Gene Ontology annotations
Description: Any process that results in a change in state or activity of a cell (in terms of movement, secretion, enzyme production, gene expression, etc.) as a result of an interleukin-12 stimulus.
Identifier: GO:0071349
Synonyms: cellular response to IL-12
Parent terms: is a response to interleukin-12; is a cellular response to cytokine stimulus
Child terms with annotated genes: interleukin-12-mediated signaling pathway (9)
Aspect: biological process
Evidence codes: IDA direct assay; ISO sequence orthology

Genes annotated directly (4):
- Ifng (interferon gamma): involved in, IDA PMID:11152653
- Il12rb2 (interleukin 12 receptor subunit beta 2): involved in, IDA PMID:24847323
- Cd47 (Cd47 molecule): involved in, ISO
- Sirpa (signal-regulatory protein alpha): involved in, ISO

Further genes annotated to more specific terms (8):
- Il12a (interleukin 12A)
- Il12b (interleukin 12B)
- Il12rb1 (interleukin 12 receptor subunit beta 1)
- Jak2 (Janus kinase 2)
- Plcb1 (phospholipase C beta 1)
- Stat1 (signal transducer and activator of transcription 1)
- Stat4 (signal transducer and activator of transcription 4)
- Tyk2 (tyrosine kinase 2)
